# central nervous system development

Organism: Drosophila melanogaster
Source: Gene Ontology annotations
Aspect: biological process
Evidence codes: IBA biological aspect of ancestor; IDA direct assay; IEA electronic annotation; IEP expression pattern; IGI genetic interaction; IMP mutant phenotype; NAS non-traceable author statement; TAS traceable author statement

The process whose specific outcome is the progression of the central nervous system over time, from its formation to the mature structure. The central nervous system is the core nervous system that serves an integrating and coordinating function. In vertebrates it consists of the brain and spinal cord. In those invertebrates with a central nervous system it typically consists of a brain, cerebral ganglia and a nerve cord.

Genes annotated directly (69):
- Abl (Abl tyrosine kinase): involved in, IGI with Nrt PMID:2502313
- ac (achaete): involved in, TAS PMID:12142008
- alpha-Spec (alpha Spectrin): involved in, IMP PMID:10328928
- alphaTub67C (alpha-Tubulin at 67C): involved in, IMP PMID:9490633
- apt (apontic): involved in, IMP PMID:12506002
- ase (asense): involved in, NAS PMID:12142008
- cas (castor): involved in, IMP PMID:1418995
- Ced-12 (Ced-12): involved in, IMP PMID:21283588
- cnn (centrosomin): involved in, IMP PMID:8582295
- ct (cut): involved in, TAS PMID:11810238
- D (Dichaete): involved in, IMP PMID:23289785; IMP PMID:8951062
- dib (disembodied): involved in, IMP PMID:12676319
- DIP2 (DISCO Interacting Protein 2): involved in, IMP PMID:28465232
- Dr (Drop): involved in, NAS PMID:15266339
- Dronc (Death regulator Nedd2-like caspase): involved in, IMP PMID:15572131
- eg (eagle): involved in, IMP PMID:9216994
- elav (embryonic lethal abnormal vision): involved in, IMP PMID:10328928
- esg (escargot): involved in, IGI with sna PMID:10562554; IMP PMID:10562554; IEA
- ewg (erect wing): involved in, IMP PMID:10330140; IMP PMID:2492244
- exex (extra-extra): involved in, IMP PMID:12123607; IBA
- foi (fear-of-intimacy): involved in, IMP PMID:10328928
- fru (fruitless): involved in, TAS PMID:12486700; IMP PMID:12524343
- ftz (fushi tarazu): involved in, TAS PMID:12386929
- gkt (glaikit): involved in, IMP PMID:15556867; IMP PMID:28465232
- Hem (HEM-protein): involved in, IMP PMID:10328928
- HGTX (HGTX): involved in, IGI with mid PMID:19013145
- hkb (huckebein): involved in, IGI with eg PMID:9216994
- htl (heartless): involved in, IEP PMID:8330538; IMP PMID:9187139
- ind (intermediate neuroblasts defective): involved in, NAS PMID:15266339; IMP PMID:9832510; IBA
- jing (jing): involved in, IMP PMID:12015288; IMP PMID:12111212
- kuz (kuzbanian): involved in, TAS PMID:12597854
- l(1)sc (lethal of scute): involved in, NAS PMID:12142008; IEA
- Lam (Lamin): involved in, IMP PMID:15996653
- loqs (loquacious): involved in, IMP PMID:18634873
- mas (masquerade): involved in, IMP PMID:8817456
- mbc (myoblast city): involved in, IMP PMID:21283588
- mbf1 (multiprotein bridging factor 1): involved in, IGI with apt PMID:12506002; IMP PMID:12506002
- mid (midline): involved in, IGI with HGTX PMID:19013145; IMP PMID:19013145
- mmy (mummy): involved in, IMP PMID:10328928; IMP PMID:16277981
- mys (myospheroid): involved in, IMP PMID:2492244
- Npc1b (Niemann-Pick type C-1b): involved in, IMP PMID:2499511
- Nrt (Neurotactin): involved in, IGI with Nrg PMID:9491984
- oc (ocelliless): involved in, IMP PMID:8575625
- pdm2 (POU domain protein 2): involved in, IMP PMID:1496003
- Pex1 (Peroxin 1): involved in, IMP PMID:21669930
- pros (prospero): involved in, IMP PMID:11262236; IMP PMID:1720353; IMP PMID:1842358
- Ptp10D (Protein tyrosine phosphatase 10D): involved in, IGI with Ptp4E PMID:18237413
- Ptp4E (Protein tyrosine phosphatase 4E): involved in, IGI with Ptp10D PMID:18237413
- raw (raw): involved in, IMP PMID:9286684
- Rcc1 (Regulator of chromosome condensation 1): involved in, IDA PMID:2022188
- rib (ribbon): involved in, IMP PMID:9286684
- Rnp4F (RNA-binding protein 4F): involved in, IMP PMID:17582706
- Ror (Ror): involved in, IEP PMID:8394009
- sad (shadow): involved in, IMP PMID:12676319
- sc (scute): involved in, TAS PMID:12142008; IEA
- shd (shade): involved in, IMP PMID:12676319
- siz (schizo): involved in, IMP PMID:10328928
- SmD3 (Small ribonucleoprotein particle protein SmD3): involved in, IMP PMID:8224829; IMP PMID:8878684
- Smn (survival motor neuron): involved in, IMP PMID:21490958
- sna (snail): involved in, IMP PMID:10562554; IEA
- SoxN (SoxNeuro): involved in, IMP PMID:15788563
- spg (sponge): involved in, IMP PMID:21283588
- spo (spook): involved in, IMP PMID:12676319
- sr (stripe): involved in, IMP PMID:2492244
- TBPH (TAR DNA-binding protein-43 homolog): involved in, IMP PMID:20133767
- tgo (tango): involved in, IMP PMID:10328928
- trio (trio): involved in, IMP PMID:10798395; IGI with Abl PMID:10798396; IMP PMID:10798396; IMP PMID:12471442
- Vav (Vav guanine nucleotide exchange factor): involved in, IGI with Sos PMID:20147552; IGI with trio PMID:20147552
- wor (worniu): involved in, IMP PMID:10562554; IEA

Genes annotated directly: involved in, IBA (10):
E5, Dscam2, cib, Dscam4, Dscam3, htt, CG18599, zfh1, Appl, lms

Genes annotated directly: involved in, IEA (4):
CG12605, eIF2Bdelta, Kah, scrt

Further genes annotated to more specific terms (213):
18w, ab, Abi, Actbeta, ago, Antp, ap, Apc, Apc2, ash2, asp, ato, babo, bchs, brat, brm, Brr2, bsh, bsk, bun, bwa, C1GalTA, Cap-D2, cbc, ccb,
ced-6, CG11035, CG14043, CG17739, chic, chinmo, CkIIbeta, cold, Cont, cora, csw, Ctr9, CycE, CycT, DAAM, Dab, dac, dan, danr, dany, dap, Dark, dati, Dbx, Dg,
Dhc64C, dimm, disco, Dll, Dmtn, drl, drosha, Dscam1, E2f1, eas, ebo, ecd, EcR, ems, en, enok, Eph, Ephrin, exd, ey, eya, eyg, Fas2, fdl, Fmr1,
Frl, ftz-f1, Galphai, Galphao, gbb, gcm, Git, Gli, glu, grh, grim, gsb, hb, hh, Hr51, HSPC300, hth, if, Invadolysin, kn, kune, l(3)neo38, lab, lbe, Lis-1,
lncRNA:CR32730, lncRNA:let7C, loco, lov, LpR1, LpR2, Mad, mam, mbm, mbt, Mcm3, MCPH1, Mdr65, Mgat1, mir-279, mir-317, mir-let7, mira, Mmp1, Mmp2, moody, mop, mud, mute, myo,
neur, Nipped-B, noc, nolo, Notum, Nrg, nrv2, Nrx-IV, NT1, Nup358, orion, pasha, pasi1, pasi2, Pc, pck, Pcl, pea, ph-p, pira, Pka-R1, Prp8, Psc, PsGEF, Ptpmeg,
Pvr, Rac1, Rbp9, rg, rho, RhoGAPp190, RNaseZ, robl, robo2, robo3, rpr, Rrp40, run, Sce, Scm, Sema5c, seq, shg, shot, sim, sinu, SMC1, Smox, Sox14, Sox21a,
Sox21b, spas, spin, spz, spz3, spz4, spz5, spz6, Src64B, ssh, stan, sti, Sumo, Surf6, sv, svp, Tao, tap, Ten-a, Timp, tin, tll, toe, toy, Trc8,
tsr, twf, Uba1, Ulp1, unpg, usp, vap, velo, vn, vnd, vvl, wg, wit

Identifier: GO:0007417
Synonyms: CNS development
Parent terms: is a system development; is a animal gross anatomical part developmental process; part of nervous system development
Child terms with annotated genes: ventral midline development (9); ventral cord development (74); brain development (127); spinal cord development (2); central nervous system morphogenesis (15); central nervous system neuron differentiation (10); larval central nervous system remodeling (6); central nervous system segmentation (5); establishment of blood-brain barrier (19)
